# decreased leucine import

Organism: Schizosaccharomyces pombe
Source: PomBase single-locus phenotype annotations

A cellular process phenotype observed in the vegetative growth phase of the life cycle in which the import of leucine into the cell occurs to a lower extent than normal.

Genes whose perturbation gives this phenotype (9):
- int6 (translation initiation factor): int6delta (deletion, Enzyme assay data) PMID:12136010
- npr2 (Npr2/3 complex subunit Npr2): npr2delta (deletion, cell growth assay) PMID:23934889
- pas1 (cyclin Pas1): pas1delta (deletion, Substance quantification) PMID:16115814
- rhb1 (Rheb GTPase Rhb1): rhb1-Q52R,I76F (amino_acid_mutation, Not assayed or wild type, cell growth assay) PMID:19620394; rhb1-V17A (amino_acid_mutation, Not assayed or wild type, cell growth assay) PMID:19620394
- shr3 (chaperone protein Shr3): shr3delta (deletion, cell growth assay) PMID:11069779
- tor1 (TORC2 serine/threonine protein kinase Tor1): tor1delta (deletion, Substance quantification) PMID:17179073; tor1delta (deletion, Substance quantification) PMID:15466417
- tra1 (SAGA complex, phosphatidylinositol pseudokinase subunit Tra1): tra1delta (deletion, Substance quantification) PMID:22992726
- tsc1 (Rheb GAP, hamartin Tsc1): tsc1delta (deletion, Substance quantification) PMID:16115814; tsc1delta (deletion, Enzyme assay data) PMID:12136010
- tsc2 (Rheb GAP, tuberin Tsc2): tsc2delta (deletion, Substance quantification) PMID:16115814; tsc2delta (deletion, Substance quantification) PMID:17179073; tsc2delta (deletion, Enzyme assay data) PMID:12136010; 2 more

Identifier: FYPO:0001140
Synonyms: decreased L-leucine import; decreased L-leucine import across plasma membrane; decreased leucine import during vegetative growth; decreased leucine import into cell; decreased leucine uptake; reduced leucine import
Parent terms: is a abnormal leucine import; is a decreased amino acid import during vegetative growth
